RSF complex
Gallus gallus, Gene Ontology annotations

An ISWI complex that contains an ATPase subunit of the ISWI family (SNF2H in mammals) and an RSF1 homolog. It mediates nucleosome deposition and generates regularly spaced nucleosome arrays. In mammals, RSF is involved in regulation of transcription from RNA polymerase II promoters).

Identifier: GO:0031213
Synonyms: remodeling and spacing factor complex
Parent terms: is a ISWI-type complex
Aspect: cellular component
Evidence codes: IBA biological aspect of ancestor; IEA electronic annotation

Genes annotated directly (2):
- RSF1 (remodeling and spacing factor 1): part of, IEA; IBA
- SMARCA5 (SWI/SNF related, matrix associated, actin dependent regulator of chromatin, subfamily a, member 5): part of, IEA
